Barrett's esophagus
Saccharomyces cerevisiae S288C, Alliance of Genome Resources disease annotations

An esophageal disease characterized by a change of normal esophageal squamous epithelium to a columnar and intestinal-type epithelium.

Identifier: DOID:9206
Synonyms: Barrett's esophagus with esophagitis; Barrett's oesophagus; Barrett's Syndrome; Barrett's ulcer of esophagus; Barrett epithelium; Barrett esophagus
Parent terms: is a esophageal disease; is a Digestive System Abnormalities
Evidence codes: IEA electronic annotation

Associated genes (4):
- GAT1 (Gat1p): marker via orthology, IEA based on GATA6 (Hsa)
- VPS30 (beclin 1): marker via orthology, IEA based on BECN1 (Hsa); IEA based on Becn1 (Rno)
- GZF3 (Gzf3p): marker via orthology, IEA based on GATA6 (Hsa)
- MCD1 (kleisin alpha): implicated via orthology, IEA based on RAD21 (Hsa)
